Structure: gut epithelium
Species: Drosophila melanogaster
Database: Alliance of Genome Resources curated wild-type expression
Description: A tubular epithelium composed of a monolayer of cells. Different regions have different developmental origins. Both the foregut and hindgut originate from the ectoderm, whereas the midgut originates from the endoderm. A layer of cuticle lines the foregut and hindgut. In the midgut, a semipermeable chitinous layer, the peritrophic matrix, protects the epithelium from physical damage and regulates the passage of particles between the lumen and enterocytes.
Identifier: FBbt:00047166
Parent terms: is a epithelial tube; part of gut
Child terms with annotated genes: enterocyte (107); gut epithelial section (197)

Genes expressed here (1):
- bbg (big bang): (adult stage, immunohistochemistry) PMID:23378635

Further genes annotated to more specific terms (198):
SF2, wde, Hmbs, noc, Pvr, Ret, kst, laza, Sulf1, Fer2LCH, LeuRS-m, CG11811, Phb2, E(spl)mbeta-HLH, Usp12-46, CG1273, Cyt-c-p, Dh44-R2, RapGAP1, Bcs1, Gr58c, PGRP-LB, DnaJ-H, SREBP, Apc2,
spir, Noa36, COX5B, Orct, Tk, Vha100-2, mir-ban, Su(H), N, lin-28, esg, Tre1, Tab2, 5-HT7, Egfr, mys, GATAe, robo2, Ae2, mRpL24, sprt, cpo, CG11367, Tsp2A, dve,
Myd88, mira, CG7900, Fmr1, kay, InR, Mip, Vav, Bsg, ZnT63C, CG10300, per, Mvl, E(spl)m2-BFM, MtnE, lab, Sply, Sxl, mex1, spi, Ubc6, lambdaTry, Lkr, CCHa1, AhcyL1,
Orcokinin, pHCl-2, wg, dsx, CG30015, Myo61F, Dref, Mco1, odd, Nak, PCNA, Stat92E, ATP7, AstA, Rho1, Myo31DF, klu, Rbf, alpha-Spec, TrpA1, zfh2, SLC5A11, hid, E2f1, Men-b,
slbo, Acat2, mew, Spt-I, ps, Nap1, ChAT, Ddc, DopEcR, Sox21a, drl, ct, bin3, ebd1, NPF, Kaz, bw, Eip75B, p38b, BHD, mir-8, Cyp4aa1, CG11164, Hey, blo,
Sirt1, CG4612, Actbeta, fng, br, hng3, CCHa2, Delta, trx, rl, drm, Tsp42Ed, Dh31, Map60, dind, Hand, unc-4, crb, comm, upd3, MESR3, CG8562, EMC3, CG14253, da,
drd, betaTry, ttk, sgl, sn, elav, Fer1HCH, bun, Burs, lncRNA:CR46040, Bacc, TyrRII, CG42673, sli, H, rdog, EMC1, Orc5, MtnD, msl-2, Bx, Orp8, Lis-1, Meltrin, Ugt37D1,
for, Phb1, INPP5E, CG31098, bab1, cora, out, Krn, Pvf2, CG15695, pros, RnrS, CG10479, TkR86C, lncRNA:CR43650, amon, Nhe2, ry, upd1, path, robo1, Ppn, vig
